Organism: Homo sapiens
Source: miEAA, TransmiR Tissues precursor

microRNAs (844):
hsa-mir-661, hsa-mir-553, hsa-mir-548ag-2, hsa-mir-491, hsa-mir-759, hsa-mir-4323, hsa-mir-8066, hsa-mir-6838, hsa-mir-101-1, hsa-mir-6080, hsa-mir-4531, hsa-mir-6760, hsa-mir-196a-1, hsa-mir-1262, hsa-mir-4466, hsa-mir-548az, hsa-mir-664a, hsa-mir-629, hsa-mir-4268, hsa-mir-6751, hsa-mir-130b, hsa-mir-208b, hsa-mir-607, hsa-mir-20a, hsa-mir-4478,
hsa-mir-190a, hsa-mir-548d-2, hsa-mir-3064, hsa-mir-138-1, hsa-mir-7978, hsa-mir-4512, hsa-mir-5697, hsa-mir-548f-5, hsa-mir-873, hsa-mir-1287, hsa-mir-4506, hsa-mir-4530, hsa-mir-532, hsa-mir-6090, hsa-mir-6747, hsa-mir-7151, hsa-mir-922, hsa-mir-5194, hsa-let-7a-2, hsa-mir-3120, hsa-mir-4435-2, hsa-mir-6876, hsa-mir-378a, hsa-mir-645, hsa-mir-187,
hsa-mir-7846, hsa-mir-6796, hsa-mir-588, hsa-mir-6499, hsa-mir-1307, hsa-mir-378i, hsa-mir-374b, hsa-mir-602, hsa-mir-378e, hsa-mir-3175, hsa-mir-575, hsa-mir-3529, hsa-mir-326, hsa-mir-6730, hsa-let-7i, hsa-mir-4647, hsa-mir-4801, hsa-mir-5190, hsa-mir-500b, hsa-mir-3972, hsa-mir-6850, hsa-mir-4711, hsa-mir-6801, hsa-mir-6864, hsa-mir-3130-1,
hsa-mir-1281, hsa-mir-5191, hsa-mir-5091, hsa-mir-6075, hsa-mir-4778, hsa-mir-4485, hsa-mir-449a, hsa-mir-548ar, hsa-mir-3065, hsa-mir-17, hsa-mir-339, hsa-mir-548aj-2, hsa-mir-10522, hsa-mir-5703, hsa-mir-614, hsa-mir-10a, hsa-mir-5094, hsa-mir-6758, hsa-mir-6881, hsa-mir-6819, hsa-mir-1302-10, hsa-mir-191, hsa-mir-606, hsa-mir-939, hsa-mir-12117,
hsa-mir-3193, hsa-mir-4784, hsa-mir-3652, hsa-mir-4724, hsa-mir-580, hsa-mir-7844, hsa-mir-2682, hsa-mir-29b-2, hsa-mir-3939, hsa-mir-4685, hsa-mir-1469, hsa-mir-3160-1, hsa-mir-4260, hsa-mir-3127, hsa-mir-4474, hsa-mir-3926-1, hsa-mir-10398, hsa-mir-5691, hsa-mir-521-1, hsa-mir-6872, hsa-mir-564, hsa-mir-5700, hsa-mir-4435-1, hsa-mir-3116-2, hsa-mir-6868,
hsa-mir-7705, hsa-mir-760, hsa-mir-3158-2, hsa-mir-6511b-1, hsa-mir-548bb, hsa-mir-5702, hsa-mir-3924, hsa-mir-501, hsa-mir-5787, hsa-mir-1322, hsa-mir-5582, hsa-mir-6889, hsa-mir-3118-2, hsa-mir-2355, hsa-mir-3936, hsa-mir-4654, hsa-mir-5009, hsa-let-7d, hsa-mir-6516, hsa-mir-1226, hsa-mir-4481, hsa-mir-3918, hsa-mir-4686, hsa-mir-4473, hsa-mir-1225,
hsa-mir-4677, hsa-mir-3680-1, hsa-mir-6809, hsa-mir-6084, hsa-mir-320b-2, hsa-mir-6847, hsa-mir-3913-1, hsa-mir-1248, hsa-mir-571, hsa-mir-4421, hsa-mir-5590, hsa-mir-3960, hsa-mir-4300, hsa-mir-6514, hsa-mir-122b, hsa-mir-1200, hsa-mir-6846, hsa-mir-4289, hsa-mir-1915, hsa-mir-6717, hsa-mir-3137, hsa-mir-4299, hsa-mir-3155b, hsa-mir-4525, hsa-mir-4718,
hsa-mir-6842, hsa-mir-6856, hsa-mir-3192, hsa-mir-301b, hsa-mir-938, hsa-mir-11181, hsa-mir-4470, hsa-mir-4269, hsa-mir-33a, hsa-mir-6124, hsa-mir-3943, hsa-mir-425, hsa-mir-769, hsa-mir-630, hsa-mir-181a-2, hsa-mir-3164, hsa-mir-99a, hsa-mir-4799, hsa-mir-6818, hsa-mir-3678, hsa-mir-4509-3, hsa-mir-6799, hsa-mir-6784, hsa-mir-605, hsa-mir-8070,
hsa-mir-770, hsa-mir-1972-1, hsa-mir-6816, hsa-mir-4731, hsa-mir-4513, hsa-mir-6773, hsa-mir-3126, hsa-let-7e, hsa-mir-659, hsa-mir-12118, hsa-mir-4290, hsa-mir-4264, hsa-mir-4287, hsa-mir-4764, hsa-mir-4270, hsa-mir-617, hsa-mir-194-2, hsa-mir-4450, hsa-mir-574, hsa-mir-4326, hsa-mir-11399, hsa-mir-4637, hsa-mir-3139, hsa-mir-4640, hsa-mir-1245a,
hsa-mir-6068, hsa-mir-5585, hsa-let-7c, hsa-mir-5090, hsa-mir-608, hsa-mir-4667, hsa-mir-1913, hsa-mir-924, hsa-mir-1302-11, hsa-mir-484, hsa-mir-1273h, hsa-mir-7847, hsa-mir-887, hsa-mir-6862-1, hsa-mir-133a-2, hsa-mir-1273c, hsa-mir-6074, hsa-mir-12114, hsa-mir-19b-1, hsa-mir-3686, hsa-mir-6824, hsa-mir-497, hsa-mir-1238, hsa-mir-137, hsa-mir-3177,
hsa-mir-7843, hsa-mir-6079, hsa-mir-3179-1, hsa-mir-4467, hsa-mir-4766, hsa-mir-181b-2, hsa-mir-4725, hsa-mir-6870, hsa-mir-99b, hsa-mir-4509-1, hsa-mir-1268a, hsa-mir-4638, hsa-mir-5089, hsa-mir-3115, hsa-mir-4749, hsa-mir-4433a, hsa-mir-548ay, hsa-mir-4688, hsa-mir-4700, hsa-mir-5001, hsa-mir-551a, hsa-mir-8077, hsa-mir-125b-1, hsa-mir-548at, hsa-mir-9898,
hsa-mir-1539, hsa-mir-4739, hsa-mir-1180, hsa-mir-342, hsa-mir-638, hsa-mir-4771-1, hsa-mir-4635, hsa-mir-4796, hsa-mir-3941, hsa-mir-548k, hsa-mir-6867, hsa-mir-548j, hsa-mir-504, hsa-mir-1286, hsa-mir-4681, hsa-mir-561, hsa-mir-6882, hsa-mir-6871, hsa-mir-384, hsa-mir-548q, hsa-mir-6506, hsa-mir-6800, hsa-mir-1302-3, hsa-let-7f-1, hsa-mir-103a-2,
hsa-mir-6849, hsa-mir-12128, hsa-mir-1296, hsa-mir-9986, hsa-mir-10392, hsa-mir-421, hsa-mir-92a-1, hsa-mir-6727, hsa-mir-3929, hsa-mir-6837, hsa-mir-1243, hsa-mir-6746, hsa-mir-5571, hsa-mir-196a-2, hsa-mir-6732, hsa-mir-133b, hsa-mir-548am, hsa-mir-502, hsa-mir-6880, hsa-mir-4436b-1, hsa-mir-3613, hsa-mir-4666a, hsa-mir-1233-2, hsa-mir-10525, hsa-mir-576,
hsa-mir-3152, hsa-mir-5581, hsa-mir-26a-2, hsa-mir-4704, hsa-mir-4297, hsa-mir-4298, hsa-mir-4536-2, hsa-mir-5092, hsa-mir-29c, hsa-mir-4695, hsa-mir-1321, hsa-mir-4728, hsa-mir-548f-4, hsa-mir-182, hsa-mir-6892, hsa-mir-3975, hsa-mir-3196, hsa-mir-140, hsa-mir-450a-1, hsa-mir-6782, hsa-mir-6794, hsa-mir-6754, hsa-mir-3922, hsa-mir-1-1, hsa-mir-1178,
hsa-mir-3671, hsa-mir-4479, hsa-mir-522, hsa-mir-4505, hsa-mir-4316, hsa-mir-6765, hsa-mir-6793, hsa-mir-1256, hsa-mir-7853, hsa-mir-4454, hsa-mir-6745, hsa-mir-620, hsa-mir-296, hsa-mir-218-2, hsa-mir-615, hsa-mir-6817, hsa-mir-8052, hsa-mir-6878, hsa-mir-6789, hsa-mir-4664, hsa-mir-129-1, hsa-mir-6513, hsa-mir-6129, hsa-mir-7974, hsa-mir-7977,
hsa-mir-4285, hsa-mir-6775, hsa-mir-3138, hsa-mir-1229, hsa-mir-3136, hsa-mir-6829, hsa-mir-612, hsa-mir-145, hsa-mir-4256, hsa-mir-567, hsa-mir-3134, hsa-mir-578, hsa-mir-6785, hsa-mir-450a-2, hsa-mir-101-2, hsa-mir-548s, hsa-mir-196b, hsa-mir-3928, hsa-mir-4642, hsa-mir-598, hsa-mir-4267, hsa-mir-1206, hsa-mir-7852, hsa-mir-625, hsa-mir-1537,
hsa-mir-1302-5, hsa-mir-7111, hsa-mir-6862-2, hsa-mir-585, hsa-mir-3162, hsa-mir-210, hsa-mir-3680-2, hsa-mir-6791, hsa-mir-8073, hsa-mir-5689, hsa-mir-139, hsa-mir-3131, hsa-mir-130a, hsa-mir-6737, hsa-mir-6743, hsa-mir-3915, hsa-mir-4649, hsa-mir-193a, hsa-mir-4318, hsa-mir-649, hsa-mir-6879, hsa-mir-7157, hsa-mir-6757, hsa-mir-548aq, hsa-mir-548u,
hsa-mir-6728, hsa-mir-1181, hsa-mir-3198-2, hsa-mir-3130-2, hsa-mir-4742, hsa-mir-3663, hsa-mir-96, hsa-mir-5704, hsa-mir-4729, hsa-mir-558, hsa-mir-6888, hsa-mir-6508, hsa-mir-548ax, hsa-mir-657, hsa-mir-4793, hsa-mir-4698, hsa-mir-18a, hsa-mir-1245b, hsa-mir-10400, hsa-mir-92b, hsa-mir-4804, hsa-mir-4534, hsa-mir-6887, hsa-mir-4633, hsa-mir-6815,
hsa-mir-4723, hsa-mir-1255a, hsa-mir-4999, hsa-mir-604, hsa-mir-30c-1, hsa-mir-548ah, hsa-mir-3605, hsa-mir-4751, hsa-mir-148b, hsa-mir-6769a, hsa-mir-5187, hsa-mir-500a, hsa-mir-6874, hsa-mir-548b, hsa-mir-3179-2, hsa-mir-5047, hsa-mir-548x-2, hsa-mir-9851, hsa-mir-548ak, hsa-mir-141, hsa-mir-181d, hsa-mir-6860, hsa-mir-1302-7, hsa-mir-6844, hsa-mir-10523,
hsa-mir-8082, hsa-mir-4758, hsa-mir-4434, hsa-mir-636, hsa-mir-1304, hsa-mir-4714, hsa-mir-8055, hsa-mir-5681a, hsa-mir-330, hsa-mir-149, hsa-mir-6805, hsa-mir-4687, hsa-mir-4420, hsa-mir-6877, hsa-mir-6512, hsa-mir-548a-1, hsa-mir-623, hsa-mir-920, hsa-mir-6806, hsa-mir-5684, hsa-mir-8072, hsa-mir-3118-3, hsa-mir-3606, hsa-mir-6719, hsa-mir-3185,
hsa-mir-589, hsa-mir-3614, hsa-mir-675, hsa-mir-6735, hsa-mir-4780, hsa-mir-3925, hsa-mir-3655, hsa-mir-551b, hsa-mir-6803, hsa-mir-338, hsa-mir-1227, hsa-mir-5088, hsa-mir-26b, hsa-mir-550a-2, hsa-mir-5008, hsa-mir-5587, hsa-mir-4504, hsa-mir-2114, hsa-mir-320a, hsa-mir-609, hsa-mir-4645, hsa-mir-8067, hsa-mir-1343, hsa-mir-6125, hsa-mir-6781,
hsa-mir-7113, hsa-mir-449c, hsa-mir-1255b-2, hsa-mir-766, hsa-mir-3179-3, hsa-mir-554, hsa-mir-4777, hsa-mir-7850, hsa-mir-4748, hsa-mir-324, hsa-mir-4447, hsa-mir-4488, hsa-mir-635, hsa-mir-1587, hsa-mir-548d-1, hsa-mir-4761, hsa-mir-1972-2, hsa-mir-4740, hsa-mir-4486, hsa-mir-6779, hsa-mir-15a, hsa-mir-3167, hsa-mir-1909, hsa-mir-4536-1, hsa-mir-6756,
hsa-mir-4301, hsa-mir-1293, hsa-mir-548h-1, hsa-mir-4639, hsa-mir-5695, hsa-mir-6787, hsa-mir-3191, hsa-mir-3118-1, hsa-mir-942, hsa-mir-150, hsa-mir-1204, hsa-mir-6885, hsa-mir-362, hsa-mir-2054, hsa-mir-4295, hsa-mir-6813, hsa-mir-133a-1, hsa-mir-3157, hsa-mir-8058, hsa-mir-7109, hsa-mir-5706, hsa-mir-4526, hsa-mir-508, hsa-mir-943, hsa-mir-6772,
hsa-mir-3677, hsa-mir-6853, hsa-mir-762, hsa-mir-4691, hsa-mir-1236, hsa-mir-5189, hsa-mir-4258, hsa-mir-11401, hsa-mir-4448, hsa-mir-5708, hsa-mir-335, hsa-mir-6845, hsa-mir-5188, hsa-mir-6797, hsa-mir-660, hsa-mir-6082, hsa-mir-6077, hsa-mir-1224, hsa-mir-152, hsa-mir-12136, hsa-mir-3666, hsa-mir-9900, hsa-mir-601, hsa-mir-641, hsa-mir-125b-2,
hsa-mir-4710, hsa-mir-4657, hsa-mir-12122, hsa-mir-3944, hsa-mir-6505, hsa-mir-1294, hsa-mir-4722, hsa-mir-4324, hsa-mir-193b, hsa-mir-10397, hsa-mir-12126, hsa-mir-611, hsa-mir-4750, hsa-mir-6859-1, hsa-mir-6859-4, hsa-mir-5591, hsa-mir-26a-1, hsa-mir-4775, hsa-mir-195, hsa-mir-4500, hsa-mir-4521, hsa-mir-181c, hsa-mir-6802, hsa-mir-940, hsa-mir-6070,
hsa-mir-1301, hsa-mir-590, hsa-mir-648, hsa-mir-3155a, hsa-mir-542, hsa-mir-3934, hsa-mir-126, hsa-mir-7153, hsa-mir-6127, hsa-mir-6733, hsa-mir-4251, hsa-mir-5093, hsa-mir-4632, hsa-mir-6848, hsa-mir-6748, hsa-mir-2861, hsa-mir-4706, hsa-mir-9-2, hsa-mir-3616, hsa-mir-6798, hsa-mir-1250, hsa-mir-628, hsa-mir-186, hsa-mir-16-1, hsa-mir-4709,
hsa-mir-4676, hsa-mir-646, hsa-mir-6804, hsa-mir-10396a, hsa-mir-34a, hsa-mir-6736, hsa-mir-185, hsa-mir-3146, hsa-mir-5087, hsa-mir-4527, hsa-mir-30e, hsa-mir-6859-3, hsa-mir-6771, hsa-mir-562, hsa-mir-3648-2, hsa-mir-876, hsa-mir-1284, hsa-mir-6843, hsa-mir-4712, hsa-mir-6827, hsa-mir-2116, hsa-mir-3183, hsa-mir-4458, hsa-mir-188, hsa-mir-4496,
hsa-mir-4443, hsa-mir-450b, hsa-mir-2392, hsa-mir-3150a, hsa-mir-4529, hsa-mir-7856, hsa-mir-4489, hsa-mir-455, hsa-mir-1244-1, hsa-mir-3609, hsa-mir-548ac, hsa-mir-4509-2, hsa-mir-10526, hsa-mir-6726, hsa-mir-12124, hsa-mir-6738, hsa-mir-483, hsa-mir-4771-2, hsa-mir-4727, hsa-mir-7976, hsa-mir-581, hsa-mir-6835, hsa-mir-548aa-2, hsa-mir-626, hsa-mir-7515,
hsa-mir-6752, hsa-mir-6828, hsa-mir-6073, hsa-mir-4322, hsa-mir-100, hsa-mir-6814, hsa-mir-199b, hsa-mir-3684, hsa-mir-933, hsa-mir-5010, hsa-mir-3180-5, hsa-mir-1976, hsa-mir-3160-2, hsa-mir-3142, hsa-mir-4310, hsa-mir-1234, hsa-mir-4655, hsa-mir-548n, hsa-mir-4776-1, hsa-mir-12119, hsa-mir-3913-2, hsa-mir-10393, hsa-mir-4501, hsa-mir-5003, hsa-mir-4798,
hsa-mir-6869, hsa-mir-345, hsa-mir-153-1, hsa-mir-1207, hsa-mir-6883, hsa-mir-200c, hsa-mir-183, hsa-mir-4671, hsa-mir-1228, hsa-mir-3159, hsa-mir-1182, hsa-mir-3125, hsa-mir-6852, hsa-mir-1290, hsa-mir-6740, hsa-mir-298, hsa-mir-549a, hsa-mir-4309, hsa-mir-199a-1, hsa-mir-9-3, hsa-mir-128-2, hsa-mir-125a, hsa-mir-6832, hsa-mir-548c, hsa-mir-5690,
hsa-mir-1237, hsa-mir-4680, hsa-mir-4296, hsa-mir-1908, hsa-mir-6716, hsa-mir-3154, hsa-mir-663a, hsa-mir-206, hsa-mir-6731, hsa-mir-3189, hsa-mir-1278, hsa-mir-3202-1, hsa-mir-6500, hsa-mir-6821, hsa-mir-3182, hsa-mir-212, hsa-mir-6823, hsa-mir-619, hsa-mir-4274, hsa-mir-592, hsa-mir-4498, hsa-mir-7156, hsa-mir-6893, hsa-mir-7975, hsa-mir-4453,
hsa-mir-3158-1, hsa-mir-5583-2, hsa-mir-30b, hsa-mir-548v, hsa-mir-3124, hsa-mir-4492, hsa-mir-3179-4, hsa-mir-192, hsa-mir-365b, hsa-mir-6831, hsa-mir-1205, hsa-mir-6820, hsa-mir-4644, hsa-mir-6739, hsa-mir-132, hsa-mir-640, hsa-mir-556, hsa-mir-8087, hsa-mir-32, hsa-mir-4652, hsa-mir-4306, hsa-mir-19a, hsa-mir-4672, hsa-mir-548ap, hsa-mir-4519,
hsa-mir-22, hsa-mir-21, hsa-mir-616, hsa-mir-3940, hsa-mir-3122, hsa-mir-3188, hsa-mir-4425, hsa-mir-6826, hsa-mir-4648, hsa-mir-218-1, hsa-mir-6884, hsa-mir-6825, hsa-mir-6811, hsa-mir-7161, hsa-mir-4721, hsa-mir-3128, hsa-mir-548h-5, hsa-mir-7855, hsa-mir-6081, hsa-mir-3163, hsa-mir-568, hsa-mir-4741, hsa-mir-365a, hsa-mir-600, hsa-mir-548t,
hsa-mir-3615, hsa-mir-5688, hsa-let-7a-1, hsa-mir-6759, hsa-mir-3692, hsa-mir-147b, hsa-mir-449b, hsa-mir-4759, hsa-mir-658, hsa-mir-548f-1, hsa-mir-1302-2, hsa-mir-671, hsa-mir-5579, hsa-mir-486-1, hsa-mir-1270, hsa-mir-6865, hsa-mir-28, hsa-mir-583, hsa-mir-4424

microRNA set: Muscle
